microRNA: rno-miR-1956-3p
Species: Rattus norvegicus
Database: miRDB v6.0
Method: targets predicted by MirTarget, scored from 50 to 100; a score above 80 is most likely real

Predicted targets, score 80 to 90 (52):
- Bach2 (BACH transcriptional regulator 2)
- Wnt9b (Wnt family member 9B)
- Lrrc39 (leucine rich repeat containing 39)
- Med18 (mediator complex subunit 18)
- Aak1 (AP2 associated kinase 1)
- Lcp1 (lymphocyte cytosolic protein 1)
- Papss2 (3'-phosphoadenosine 5'-phosphosulfate synthase 2)
- Med26 (mediator complex subunit 26)
- Lhpp (phospholysine phosphohistidine inorganic pyrophosphate phosphatase)
- Sema4f (semaphorin 4F)
- Ctnnbip1 (catenin, beta-interacting protein 1)
- Tpd52l2 (TPD52 like 2)
- Actr1b (actin related protein 1B)
- Ubox5 (U-box domain containing 5)
- Tmem79 (transmembrane protein 79)
- Nfatc3 (nuclear factor of activated T-cells 3)
- Tmem164 (transmembrane protein 164)
- Rab9b (RAB9B, member RAS oncogene family)
- Ivd (isovaleryl-CoA dehydrogenase)
- Cyp26b1 (cytochrome P450, family 26, subfamily b, polypeptide 1)
- Dll4 (delta like canonical Notch ligand 4)
- Prelp (proline and arginine rich end leucine rich repeat protein)
- Ankrd1 (ankyrin repeat domain 1)
- Igf2bp2 (insulin-like growth factor 2 mRNA binding protein 2)
- Krt8 (keratin 8)
- Slc25a29 (solute carrier family 25 member 29)
- Ascc2 (activating signal cointegrator 1 complex subunit 2)
- Cbfa2t3 (CBFA2/RUNX1 partner transcriptional co-repressor 3)
- Commd3 (COMM domain containing 3)
- Gpx7 (glutathione peroxidase 7)
- Art1 (ADP-ribosyltransferase 1)
- Arl6ip1 (ARL6 interacting reticulophagy regulator 1)
- Lmx1b (LIM homeobox transcription factor 1 beta)
- Acta1 (actin, alpha 1, skeletal muscle)
- Pdia6l1 (protein disulfide isomerase family A, member 6 like 1)
- Ptgs1 (prostaglandin-endoperoxide synthase 1)
- Zim1 (zinc finger, imprinted 1)
- Chpf (chondroitin polymerizing factor)
- Ccdc97 (coiled-coil domain containing 97)
- Inpp5d (inositol polyphosphate-5-phosphatase D)
- Prorsd1 (prolyl-tRNA synthetase associated domain containing 1)
- Nfib (nuclear factor I/B)
- Ciita (class II, major histocompatibility complex, transactivator)
- Tpcn1 (two pore segment channel 1)
- Tbc1d14 (TBC1 domain family, member 14)
- Pdzk1ip1 (PDZK1 interacting protein 1)
- Astn1 (astrotactin 1)
- Isca1 (iron-sulfur cluster assembly 1)
- Arl4c (ARF like GTPase 4C)
- Rhoj (ras homolog family member J)
- Map3k3 (mitogen activated protein kinase kinase kinase 3)
- Ralb (RAS like proto-oncogene B)

Predicted targets, score 90 to 100 (30):
Abhd4, Akap11, Alkbh5, Armc9, Crcp, Dnajb12, Fam20b, Flna, Fzd10, Gpsm1, Lmln, Ndst1, P22k15, Pcsk6, Pdpk1, Pkig, Prss39, Ptk2b, Rere, Scyl2, Sema4g, Shroom4, Slc17a5, Smpd3, Srd5a2,
Srf, Ttyh3, Ube4b, Usp49, Zfand3

Transcript models since retired from RefSeq, score 80 or more (2):
NM_001014030, NM_001105789
